# PMC6961210-mmc4.xlsx-Adrenal DOWN-Ensembl Gene ID

Organism: Homo sapiens
Source: Enrichr library Rummagene signatures
Set type: gene sets mined from supplementary tables of open-access papers
Resource: https://rummagene.com/

Labelled down (675):
AACS, AAMDC, ABAT, ABHD11, ACAD10, ACADL, ACBD4, ACCS, ACOX3, ACSF2, ACTA2, ACTG2, ADAM33, ADAMTS10, ADAMTS15, ADAMTSL4, ADAMTSL5, ADCY4, ADCY6, ADGRA2, ADGRF4, ADGRF5, ADHFE1, AFDN, AGER,
AIF1L, AKAP7, ALOX12, ALOX15B, ALS2CL, AMT, AMY1A, AMY1B, AMY1C, AMY2A, AMY2B, ANGPTL1, ANKS6, ANO10, ANO8, ANXA9, AQP1, AQP3, ARGLU1, ARHGAP28, ARHGEF10L, ARHGEF11, ARHGEF15, ARHGEF19, ARHGEF40,
ARMCX6, ARRDC4, ARVCF, ASAP3, ASPSCR1, ATF7, ATN1, ATOH8, ATP4A, AUTS2, B3GLCT, BACE1, BACE2, BBS5, BCAM, BCL6B, BEND7, BGN, BOC, BORCS7, BPHL, BTC, BTD, C6, CACFD1,
CACNA1D, CALCOCO1, CALCRL, CARD14, CASKIN2, CASTOR1, CASZ1, CCDC120, CCDC149, CCDC8, CCDC9, CCDC9B, CCNG2, CD151, CD34, CD9, CDC42BPG, CDC42EP1, CDH4, CDK20, CDK9, CEL, CELA2A, CELA2B, CELA3A,
CELA3B, CEP68, CERS4, CFAP410, CFAP91, CGB1, CGB2, CGB3, CGB5, CGB7, CGB8, CGNL1, CHMP4C, CHPF, CHPT1, CILK1, CIRBP, CLN3, CLPS, CLTB, CNFN, CNN1, CNNM3, COL9A3, COLQ,
COQ6, COQ8A, CPA1, CPA2, CPB1, CPNE2, CPXM1, CRADD, CRELD1, CRNN, CROCC, CRYBA2, CSGALNACT1, CSRP1, CSTA, CTDSP2, CTF1, CTNNBIP1, CTRB1, CTRB2, CTRL, CTSO, CUEDC1, CYB561, CYP4B1,
CYP4X1, CYSLTR2, CYSRT1, CYYR1, DAB2IP, DACT2, DAPK1, DAPK2, DDAH2, DDR1, DDX17, DENND2B, DEPTOR, DERL3, DHRS4, DHRS4L1, DHRS4L2, DIO2, DISP1, DLG3, DLL1, DMAP1, DNAAF9, DNASE1L1, DNER,
DOCK1, DOCK6, DOK4, DRC3, DRC8, DSTN, DUOX1, DUOXA1, EBF4, ECHDC2, EDNRA, EDNRB, EFNB1, EFS, EGFL7, EGFL8, EHMT2, EIF4EBP3, ELL2, EMCN, EMP2, ENGASE, EPHA2, EPHB3, EPHX2,
EPN2, EPS8L2, ESAM, ETFB, ETV1, EVA1C, EVC, EXD2, FAM110B, FAM110C, FAM114A1, FAM167B, FAM20C, FAM25A, FAM25C, FAM25G, FAM3A, FARP1, FASN, FASTK, FBRSL1, FBXL7, FBXW4, FEV, FGD5,
FGFR2, FGFR3, FHIP1B, FLRT2, FLT4, FMO2, FNBP1L, FOLR1, FREM1, FRMD4B, FZD1, GADD45G, GAL3ST4, GALNT12, GALNT16, GAREM1, GAS6, GATAD1, GFRA1, GLIS2, GMPPA, GNAS, GNG7, GNMT, GORASP1,
GP2, GPR108, GPT2, GRAMD4, GSTM2, GSTT2, GSTT2B, GTF2IRD2, GTF2IRD2B, H2AJ, H6PD, HEYL, HFE, HGSNAT, HIF3A, HM13, HOGA1, HOXA2, HOXA4, HOXB3, HOXB8, HS6ST1, HSPA12B, HSPB1, HYAL2,
IFI27, IFI27L1, IFI27L2, IFT140, IFT27, IGSF3, IGSF5, IL11RA, IL33, IL34, IL36R, INAFM2, ING4, INKA1, INS, INSR, IQCK, IRX3, ITGA11, ITGA9, JAM2, JMJD7-PLA2G4B, JMJD8, KANK2, KANK3,
KCNK6, KCNMB1, KCNQ1, KCTD14, KCTD15, KCTD3, KIAA1217, KIAA1671, KIAA1755, KLC4, KLF8, KLHL42, KLK1, KLKB1, KREMEN1, KRT13, KRT4, KRT6A, KRT6B, KRT6C, LAMB2, LARGE2, LCAT, LDHD, LDLRAD2,
LDLRAD3, LHB, LIPF, LMF1, LMF2, LMO7, LOXL3, LPAR6, LPIN3, LRFN3, LRIG3, LRRC75B, LTBP4, LUC7L, LURAP1, LYRM9, MAB21L2, MAF, MAF1, MAML1, MAML3, MAN1C1, MAN2B2, MAOA, MAP3K6,
MAPK13, MARCHF3, MAU2, MBD6, MCF2L, MEAK7, MEIS1, MEIS2, MFAP4, MFGE8, MGAT1, MIB2, MICOS13, MID2, MINDY1, MLXIP, MOB2, MPZL2, MRGPRF, MSANTD2, MTCL2, MTERF2, MTIF3, MTLN, MTSS1,
MUC1, MUC20, MXD4, MYCT1, MYLK, MYO1C, NCAM1, NDST1, NDUFA3, NECTIN1, NES, NET1, NEURL1B, NFIB, NGF, NHERF2, NINL, NIPAL2, NKD1, NMRK1, NOL3, NOL4L, NOTCH3, NPAS2, NPDC1,
NPHP3, NPNT, NPY5R, NUDT4, NUDT8, NXN, NYNRIN, OBSL1, OPLAH, P2RX4, PAIP2B, PALMD, PAPLN, PATZ1, PAX8, PCBP4, PCDH12, PCDHB14, PCDHB15, PDGFRB, PDK2, PDZRN3, PER1, PEX6, PGAP3,
PGGHG, PHKG1, PHLDA1, PHLDB3, PHYHD1, PKDCC, PKHD1L1, PLA2G1B, PLA2G4B, PLA2R1, PLCD1, PLCH2, PLD2, PLEKHH3, PLEKHM1, PLIN3, PLIN5, PLSCR4, PLVAP, PLXDC1, PLXNA2, PLXNB1, PNLIP, POLI, POLL,
PON3, PPP1R12C, PPP1R13L, PPP1R16A, PRDM11, PRKG1, PRR12, PRSS1, PRSS2, PRSS3, PRSS3P2, PRX, PTGR3, PTGS1, PTOV1, PTPN21, PTPRF, PWWP2B, PYGB, PYROXD2, RABL2A, RABL2B, RAI2, RALGPS1, RAMP2,
RAMP3, RAPGEF3, RAPGEFL1, RASIP1, RASSF4, RBM43, REG1A, REG1B, REG3G, RGL3, RGS11, RGS12, RHCG, RILP, RNF128, RNF144A, RNF146, RNF150, RNLS, ROBO3, ROR2, RORC, RPH3AL, RRBP1, RSAD1,
RTL8A, RTL8B, RTL8C, S1PR3, SASH1, SCGB3A1, SCNN1A, SCRN2, SCUBE3, SDSL, SELENON, SEMA3D, SEMA4G, SERINC2, SERPINA3, SERPINB6, SGSH, SH3BP4, SH3PXD2A, SH3YL1, SHISA3, SHROOM1, SHROOM3, SHROOM4, SIDT2,
SIPA1L2, SIRT3, SKIDA1, SLC12A7, SLC16A14, SLC18A2, SLC20A2, SLC25A25, SLC25A27, SLC25A28, SLC26A11, SLC27A1, SLC2A9, SLC30A2, SLC35C1, SLC35E2A, SLC35E2B, SLC37A1, SLC44A3, SLC49A3, SLC5A8, SLCO2A1, SMAD9, SMTN, SOBP,
SOD3, SOWAHC, SOX7, SPECC1L, SPRR1A, SPRR3, SPRY1, SRRM2, SSBP2, SSC4D, SST, ST3GAL1, ST3GAL5, ST3GAL6, STAP2, STK36, SUOX, SYCN, TAB1, TACSTD2, TAMALIN, TANC1, TBC1D16, TBC1D4, TBC1D8,
TCTN1, TEAD3, TEK, TENM4, TG, THNSL2, THSD1, THSD4, TIE1, TK2, TLE2, TM9SF1, TMBIM1, TMED3, TMEM127, TMEM134, TMEM150C, TMEM200C, TMEM205, TMEM254, TMEM255B, TMEM259, TMEM43, TMEM74B, TNFRSF11B,
TNFRSF19, TNFSF12, TNFSF12-TNFSF13, TNFSF13, TNRC18, TNS2, TOB2, TPCN1, TRABD2B, TRAK2, TRIM2, TRIM50, TRIOBP, TRIP10, TRPT1, TSC2, TSPAN12, TSPAN18, TTC23, TTLL3, TUG1, UNC13B, USP20, USP40, VASN,
VEGFC, VPS16, VPS37B, VPS37D, VPS9D1, VSIG10L, VSTM4, VWA1, WASH2P, WASH3P, WASH4P, WASH6P, WASHC1, WDR13, WDR6, WDR86, WNT11, YIPF2, ZBED3, ZBED5, ZBTB12, ZBTB22, ZBTB7C, ZBTB8A, ZDHHC1,
ZDHHC11, ZDHHC11B, ZDHHC15, ZDHHC17, ZFHX4, ZFP2, ZFP3, ZFTRAF1, ZMAT1, ZMIZ1, ZNF124, ZNF136, ZNF32, ZNF334, ZNF362, ZNF471, ZNF496, ZNF512, ZNF608, ZNF670, ZNF704, ZNF710, ZNF76, ZNF827, ZSCAN18

Study: PMC6961210
